Flame Retardants
Homo sapiens, Harmonizome dataset CTD Gene-Chemical Interactions

Any compound that is added to manufactured materials to inhibit, suppress, or delay the production of flames and so prevent the spread of fire. (Chemical Entities of Biological Interest Ontology, CHEBI_79314)

Link: http://ctdbase.org/detail.go?type=chem&acc=D005411
Set type: chemical
Association: gene-chemical associations by manual literature curation
Measurement: association by literature curation

Genes (103):
LRPAP1, LHB, ENO2, ATP5PD, SULT1E1, ESR1, UQCRC2, SNAP29, GABRG2, CD86, NR3C1, CAPZB, EEF2, CFL1, PRKCA, NR1I3, DDX1, PITPNB, NEFM, CASP3, TPM1, FABP5, DPYSL3, THOP1, TMOD2,
CYP19A1, AR, GPD2, ATP6V1A, PGR, PPA2, CAPZA1, PRKCE, GAP43, EZR, PSMC3, IDH1, ACTB, CHRNB2, SH3BGRL, PDIA3, STOML2, CHRNA4, KLC2, NDUFV2, ATP5PF, GSTO1, TPM3, ACO2, CALR,
PPP1R7, CAMK2A, YWHAZ, GABRB2, TKT, FABP7, BASP1, MAPT, CGB3, CCL22, CCL17, ACTG2, IL4, AHR, CGA, PRKCZ, HSPA8, NEFL, HSPA5, DNM1, CYP17A1, HDGFL3, SNCA, ERP29, PPARG,
GABRA1, TXNRD2, TTR, GLUL, DDX3X, ENO1, APOA4, ATP5F1B, PHGDH, CAPZA2, UCHL1, GRIN2B, STIP1, CYP11A1, HSPD1, BTF3L4, HSPA9, PLIN1, ALB, ACHE, TXN2, PDIA4, GAPDH, TXNIP, GRIA1,
HSPA4, VCP, USP14
